Organism: Rattus norvegicus
Source: Reactome, Enrichment Map gene sets
Note: members projected from human orthologs

Genes (10):
- Tnfrsf10b (TNF receptor superfamily member 10b)
- Casp8 (caspase 8)
- Tnfsf10 (TNF superfamily member 10)
- Ripk1 (receptor interacting serine/threonine kinase 1)
- Fas (Fas cell surface death receptor)
- Cflar (CASP8 and FADD-like apoptosis regulator)
- Tradd (TNFRSF1A-associated via death domain)
- Traf2 (Tnf receptor-associated factor 2)
- Faslg (Fas ligand)
- Fadd (Fas associated via death domain)

Pathway: CASP8 activity is inhibited
Identifier: 10186313
